Citrobacter braakii: curated Gene Ontology annotations
Source: UniProt-GOA
Evidence codes: IDA direct assay; ISS sequence or structural similarity

FMN binding (molecular function, GO:0010181)
- cinC (Cindoxin): enables, IDA PMID:20419722

heme binding (molecular function, GO:0020037)
- cinA (1,8-cineole 2-endo-monooxygenase): enables, IDA PMID:15260491

oxidoreductase activity, acting on iron-sulfur proteins as donors, NAD or NADP as acceptor (molecular function, GO:0016731)
- cinB (Cindoxin reductase): enables, IDA PMID:12016226

oxidoreductase activity, acting on paired donors, with incorporation or reduction of molecular oxygen, NAD(P)H as one donor, and incorporation of one atom of oxygen (molecular function, GO:0016709)
- cinA: enables, IDA PMID:12016226

cytoplasm (cellular component, GO:0005737)
- tyrR (HTH-type transcriptional regulatory protein TyrR): located in, ISS
